NCOA2 (nuclear receptor coactivator 2)
Homo sapiens, ChEA3 tissue library, upper GI

Content: genes co-expressed with the factor in samples of this tissue

Co-expressed genes (300):
DST, RIMBP3B, RP1-37M3.8, RANBP6, CTNND1, GPR52, DDX17, NSD1, PANK3, HECTD1, AHNAK, ARHGAP5, RP11-311B14.1, RIMBP3, AP004289.2, IFNK, PLCG2, KMT2C, DNM1P34, SH3BGRL2, AC124914.3, ST13P21, RIMBP3C, TAS2R19, ARMC12,
USP34, CTD-2213F21.1, MPZ, OGT, USP9X, RLBP1, ARHGEF1, CTB-78O21.1, TAS2R3, RP11-228M15.1, VPS13D, MYCBP2, AFF4, FBN1, TRPC4, ADGRL2, TAS2R20, RP11-56B16.2, WNK1, ADGRG6, SMG1, LIFR, KIAA0232, SHLD2P2, ATF7IP,
CDC42BPA, HUWE1, AC019070.1, RP11-677M14.6, RP11-797J4.1, RTP4, MTND5P14, PCDHGB3, SYNE2, RP11-445J14.1, OR7E104P, CDH19, ZNF460, PPP1R2P4, SPTBN1, RP11-603K19.1, QRSL1P3, MLLT6, MTRNR2L8, RP11-272L13.4, PPP1R12B, SACS, RP11-712B9.6, RNF169, LNPEP,
UTRN, TMEM132C, MACF1, TAS2R31, AC006994.1, RPS3AP42, C9, IVNS1ABP, RPS2P4, CTD-2540L5.9, PCDHGA4, NOTCH2, EGFLAM, EFCAB14, SNRPGP18, WDFY3, HIVEP2, NANOGP5, SETX, VPS13A, ADAM19, PIGFP2, TPMTP2, TMEM14EP, ABLIM1,
PHACTR2, EXOC8, COL12A1, ATP8A2P2, RP11-863K10.4, RP11-829H16.5, NID1, XRN1, CTNNB1, RP11-575G13.2, JAK2, ZBED6, EPB41, ZNF81, SPG11, H4C4, RNF38, RP11-258C19.4, LAMB2, PCNX1, RANBP2, FREM2, SF3B1, FAT1, BRWD1,
HERC1, RP11-430C7.2, ITGA1, ASPH, ARFGEF1, PTTG1P1, VPS13B, LYST, GPRIN3, PHACTR2P1, ASH1L, RP11-474L11.5, PDS5A, ARHGEF12, TAS2R43, VPS13C, ARRDC4, BMP2KL, H3C2, PLLP, MTRNR2L6, GLUL, MYCN, UBR4, SLC35F5,
TXNIP, ACER2, AKAP13, A2M, BIRC6, TOP2B, EVC, LRBA, MED13, CDK6, DUTP7, NBAS, RP11-556O9.4, WDR74, AC013264.1, ERAP1, OSBP, TJP1, AC109631.1, ZNF354B, FAM135A, OSTCP8, RP11-201O14.1, IL6ST, TARBP1,
CPA6, HNRNPH1, BLTP1, H1-5, PSD3, BTAF1, PTPDC1, FAT4, AC073109.2, APPL2, SAMM50P1, PHF3, COL4A1, EIF4B, TSSK4, UBR5, PIK3C2A, HERC2, RP11-648L3.1, SSXP10, MAPK6P3, LAMC1, RP11-521A24.1, HMGN1P2, LRP1,
RP3-522J7.5, RAB11FIP1P1, CRYBG3, ATP11B, GJA1P1, ZNF35, HIPK3, RP4-593M8.1, DYNC1H1, FAT3, AC096921.2, RAPGEF2, NBEAL1, CHCHD4P5, ITGAV, RP11-239C9.1, DENND11, ATP8B1, MKLN1, MDN1, ACOX1, TRBV7-1, MIA3, RP11-640N20.8, NIN,
H4C6, ATP2B4, SACK1A, RP11-174F8.1, ZBTB8OSP1, TRIP12, SLC4A4, FOSL2, RP1-315G1.1, ALMS1, RP11-54I5.1, RP11-690D19.1, AC121251.1, HMGB3P9, PDCD6IP, ATP1A2, EDDM3CP, HSPE1P26, GTF2A1, RP11-225N10.3, CELA2B, SLMAP, WASH5P, RP11-46A10.8, PCDHGA11,
SMG1P3, BNIP3P26, SPTAN1, TRIM2, AC073850.6, BIVM-ERCC5, TXLNGY, TIMP3, CTDSP2, PDGFRB, ARID2, SMAD4, METTL21AP1, PPEF2, FARP2, RP11-504G3.4, UNC13B, AC003989.4, PPP1CB, YBX1P3, RP11-177N22.2, MARK2P8, MACIR, PSMD10P1, TC2N,
RP11-638L3.4, USP24, COBLL1, PTCH2, TAS2R6P, RGPD6, RP4-597J3.1, PICALM, GS1-115G20.2, CTD-2024I7.1, PRDX3P1, RBL2, RALGAPA2, LPP, RP11-192M23.1, AC069063.2, NDUFAF4P4, ARHGAP35, HDLBP, COLQ, BNIP3P39, ADGRA2, USP17L7, ARHGEF11, TIPE3
